# positive regulation of cilium assembly (GO:0045724)

Organism: Mus musculus
Source: miEAA, GO Annotations indirect mature

microRNAs (57):
- mmu-miR-467f
- mmu-miR-466d-5p
- mmu-miR-466p-3p
- mmu-miR-511-3p
- mmu-miR-362-5p
- mmu-miR-1187
- mmu-miR-1198-5p
- mmu-miR-466l-5p
- mmu-miR-495-3p
- mmu-miR-329-3p
- mmu-miR-466m-3p
- mmu-miR-709
- mmu-miR-466n-5p
- mmu-miR-466p-5p
- mmu-miR-425-5p
- mmu-miR-466f-3p
- mmu-miR-466k
- mmu-miR-582-5p
- mmu-miR-883a-5p
- mmu-miR-466c-3p
- mmu-miR-1943-5p
- mmu-miR-19b-3p
- mmu-miR-468-3p
- mmu-miR-24-3p
- mmu-miR-301b-3p
- mmu-miR-466o-3p
- mmu-miR-677-5p
- mmu-let-7b-5p
- mmu-miR-5125
- mmu-miR-466e-5p
- mmu-miR-466d-3p
- mmu-miR-297b-3p
- mmu-miR-30e-5p
- mmu-miR-1192
- mmu-miR-7b-5p
- mmu-miR-223-3p
- mmu-miR-466a-5p
- mmu-miR-466b-3p
- mmu-miR-344-3p
- mmu-miR-184-3p
- mmu-miR-17-5p
- mmu-miR-669c-3p
- mmu-miR-467g
- mmu-miR-1b-5p
- mmu-miR-466a-3p
- mmu-miR-142a-5p
- mmu-miR-155-5p
- mmu-miR-758-3p
- mmu-miR-466i-5p
- mmu-miR-340-5p
- mmu-miR-466q
- mmu-miR-871-3p
- mmu-miR-205-5p
- mmu-miR-5098
- mmu-miR-362-3p
- mmu-miR-669f-3p
- mmu-miR-466e-3p
